copper-dependent protein binding
Canis lupus familiaris, Gene Ontology annotations

Binding to a protein or protein complex, in the presence of copper.

Identifier: GO:0032767
Parent terms: is a protein binding
Aspect: molecular function
Evidence codes: IEA electronic annotation

Genes annotated directly (1):
- ATP7A (ATPase copper transporting alpha): enables, IEA
